death receptor binding
Mus musculus, Gene Ontology annotations

Binding to a member of the death receptor (DR) family. The DR family falls within the tumor necrosis factor receptor superfamily and is characterized by a cytoplasmic region of ~80 residues termed the death domain (DD).

Identifier: GO:0005123
Parent terms: is a tumor necrosis factor receptor superfamily binding
Child terms with annotated genes: nerve growth factor receptor binding (2)
Aspect: molecular function
Evidence codes: IBA biological aspect of ancestor; IEA electronic annotation; IPI physical interaction; ISO sequence orthology; ISS sequence or structural similarity; NAS non-traceable author statement; TAS traceable author statement

Genes annotated directly (11):
- Bex3 (brain expressed X-linked 3): enables, IPI with Ngfr (has input Ngfr) PMID:10764727
- Casp8 (caspase 8): enables, ISO
- Dab2ip (disabled 2 interacting protein): enables, IEA; ISO
- Eda (ectodysplasin-A): enables, ISS; ISO
- Edaradd (EDAR associated via death domain): enables, NAS PMID:11780064
- Fadd (Fas associated via death domain): enables, IBA; ISO; IEA
- Fem1b (fem 1 homolog b): enables, IEA; ISO
- Nol3 (nucleolar protein 3 (apoptosis repressor with CARD domain)): enables, IPI with UniProtKB:P19438 PMID:24440909; IBA
- Nsmaf (neutral sphingomyelinase (N-SMase) activation associated factor): enables, TAS PMID:10228161
- Prdm4 (PR domain containing 4): enables, ISO
- Tmbim1 (transmembrane BAX inhibitor motif containing 1): enables, ISS; ISO

Genes annotated directly: enables, ISO; IEA (4):
- Cflar (CASP8 and FADD-like apoptosis regulator)
- Casp3 (caspase 3)
- Ripk1 (receptor (TNFRSF)-interacting serine-threonine kinase 1)
- Fasl (Fas ligand)

Further genes annotated to more specific terms (1):
- Ngf (nerve growth factor)
